Organism: Homo sapiens
Source: Harmonizome dataset TargetScan Predicted Nonconserved microRNA Targets
Set type: microRNA
Association: target gene-microRNA associations predicted using nonconserved miRNA seed sequences
Measurement: association by computational motif search

Genes (16):
PTGR3 TARDBP VNN1 TMPRSS13 ATP11C PCSK9 SRSF3 IFT70A RNF144B ZNF483 RAP1B FKBP5 ALG13 ZNF19 RASGRP3 GET4

Gene set: hsa-miR-100
Link: http://www.targetscan.org/cgi-bin/targetscan/vert_70/targetscan.cgi?mirg=hsa-miR-100
